Kinase: ARG
Species: Homo sapiens
Database: KEA3, The Kinase Library library
Content: substrates predicted from peptide-array kinase motifs

Predicted substrates (65):
- PALMD (palmdelphin)
- JUN (Jun proto-oncogene, AP-1 transcription factor subunit)
- CEP89 (centrosomal protein 89)
- RPS6KA4 (ribosomal protein S6 kinase A4)
- RFTN1 (raftlin, lipid raft linker 1)
- BCAR1 (BCAR1 scaffold protein, Cas family member)
- PLCG2 (phospholipase C gamma 2)
- GTF2E1 (general transcription factor IIE subunit 1)
- DAB1 (DAB adaptor protein 1)
- RAPH1 (Ras association (RalGDS/AF-6) and pleckstrin homology domains 1)
- PKP4 (plakophilin 4)
- DENND2C (DENN domain containing 2C)
- TMEM192 (transmembrane protein 192)
- PREB (prolactin regulatory element binding)
- DCBLD1 (discoidin, CUB and LCCL domain containing 1)
- TRIM58 (tripartite motif containing 58)
- CAVIN1 (caveolae associated protein 1)
- NEDD9 (neural precursor cell expressed, developmentally down-regulated 9)
- ERBIN (erbb2 interacting protein)
- CHD1 (chromodomain helicase DNA binding protein 1)
- CD46 (CD46 molecule)
- JUNB (JunB proto-oncogene, AP-1 transcription factor subunit)
- DOK2 (docking protein 2)
- ABLIM1 (actin binding LIM protein 1)
- TP53BP2 (tumor protein p53 binding protein 2)
- LILRB3 (leukocyte immunoglobulin like receptor B3)
- ERBB3 (erb-b2 receptor tyrosine kinase 3)
- DDR1 (discoidin domain receptor tyrosine kinase 1)
- SRCIN1 (SRC kinase signaling inhibitor 1)
- PRAG1 (PEAK1 related, kinase-activating pseudokinase 1)
- ARHGAP35 (Rho GTPase activating protein 35)
- WDR1 (WD repeat domain 1)
- SMG6 (SMG6 nonsense mediated mRNA decay factor)
- PEAK1 (pseudopodium enriched atypical kinase 1)
- DCBLD2 (discoidin, CUB and LCCL domain containing 2)
- SRSF9 (serine and arginine rich splicing factor 9)
- SIGLEC10 (sialic acid binding Ig like lectin 10)
- PLEKHA6 (pleckstrin homology domain containing A6)
- RPL36AL (ribosomal protein L36a like)
- ITSN2 (intersectin 2)
- MPZL1 (myelin protein zero like 1)
- MCC (MCC regulator of Wnt signaling pathway)
- OPHN1 (oligophrenin 1)
- CBL (Cbl proto-oncogene)
- CLEC12B (C-type lectin domain family 12 member B)
- SIT1 (signaling threshold regulating transmembrane adaptor 1)
- SIRT1 (sirtuin 1)
- LILRB2 (leukocyte immunoglobulin like receptor B2)
- GCSAML (germinal center associated signaling and motility like)
- DOK1 (docking protein 1)
- ZCCHC3 (zinc finger CCHC-type containing 3)
- PBK (PDZ binding kinase)
- TMIGD2 (transmembrane and immunoglobulin domain containing 2)
- BRIX1 (biogenesis of ribosomes BRX1)
- INSR (insulin receptor)
- ARHGEF2 (Rho/Rac guanine nucleotide exchange factor 2)
- LSR (lipolysis stimulated lipoprotein receptor)
- N4BP3 (NEDD4 binding protein 3)
- CD33 (CD33 molecule)
- TJP2 (tight junction protein 2)
- LILRB1 (leukocyte immunoglobulin like receptor B1)
- TUFM (Tu translation elongation factor, mitochondrial)
- ARHGEF15 (Rho guanine nucleotide exchange factor 15)
- CHD2 (chromodomain helicase DNA binding protein 2)
- FES (FES proto-oncogene, tyrosine kinase)
